# inviable (part 2 of 3)

Organism: Nakaseomyces glabratus CBS 138
Source: Candida Genome Database phenotype annotations
Aspect: observable

The inability to grow under standard growth conditions. For S. cerevisiae, this means that visible colonies are not formed from single cells on complete glucose medium (YPD) plates at 30 deg C under normal atmospheric conditions.

Genes whose perturbation gives this phenotype, continued:
- HRI1: null, haploid, systematic mutation set PMID:32819971
- HSC82: null, haploid, systematic mutation set PMID:32819971
- HSH155: null, haploid, systematic mutation set PMID:32819971
- HSH49 (U2 snRNP complex subunit HSH49): null, haploid, systematic mutation set PMID:32819971
- HSK3: null, haploid, systematic mutation set PMID:32819971
- HSP10: null, haploid, systematic mutation set PMID:32819971
- HSP60: null, haploid, systematic mutation set PMID:32819971
- HST3: null, haploid, systematic mutation set PMID:32819971
- HTA1 (histone H2A): null, haploid, systematic mutation set PMID:32819971
- HTB1: null, haploid, systematic mutation set PMID:32819971
- HTS1: null, haploid, systematic mutation set PMID:32819971
- HYM1: null, haploid, systematic mutation set PMID:32819971
- HYS2: null, haploid, systematic mutation set PMID:32819971
- IDI1: null, haploid, systematic mutation set PMID:32819971
- IFA38: null, haploid, systematic mutation set PMID:32819971
- IFH1: null, haploid, systematic mutation set PMID:32819971
- ILM1: null, haploid, systematic mutation set PMID:32819971
- ILS1: null, haploid, systematic mutation set PMID:32819971
- ILV1: null, haploid, systematic mutation set PMID:32819971
- ILV3: null, haploid, systematic mutation set PMID:32819971
- ILV5: null, haploid, systematic mutation set PMID:32819971
- IMP3 (snoRNA-binding rRNA-processing protein IMP3): null, haploid, systematic mutation set PMID:32819971
- IMP4: null, haploid, systematic mutation set PMID:32819971
- INA22: null, haploid, systematic mutation set PMID:32819971
- IOC4: null, haploid, systematic mutation set PMID:32819971
- IPA1: null, haploid, systematic mutation set PMID:32819971
- IPI1: null, haploid, systematic mutation set PMID:32819971
- IPI3: null, haploid, systematic mutation set PMID:32819971
- IPK2: null, haploid, systematic mutation set PMID:32819971
- IPL1: null, haploid, systematic mutation set PMID:32819971
- IPP1: null, haploid, systematic mutation set PMID:32819971
- IRR1 (cohesin subunit IRR1): null, haploid, systematic mutation set PMID:32819971
- ISC1 (inositol phosphosphingolipid phospholipase): null, haploid, systematic mutation set PMID:32819971
- ISW2: null, haploid, systematic mutation set PMID:32819971
- ITC1: null, haploid, systematic mutation set PMID:32819971
- IXR1: null, haploid, systematic mutation set PMID:32819971
- JIP5: null, haploid, systematic mutation set PMID:32819971
- KAE1: null, haploid, systematic mutation set PMID:32819971
- KAP104: null, haploid, systematic mutation set PMID:32819971
- KAP95 (karyopherin beta): null, haploid, systematic mutation set PMID:32819971
- KAR1: null, haploid, systematic mutation set PMID:32819971
- KAR2: null, haploid, systematic mutation set PMID:32819971
- KAR3: null, haploid, systematic mutation set PMID:32819971
- KCS1: null, haploid, systematic mutation set PMID:32819971
- KEG1: null, haploid, systematic mutation set PMID:32819971
- KEI1: null, haploid, systematic mutation set PMID:32819971
- KIC1: null, haploid, systematic mutation set PMID:32819971
- KIN28: null, haploid, systematic mutation set PMID:32819971
- KIP1: null, haploid, systematic mutation set PMID:32819971
- KOG1: null, haploid, systematic mutation set PMID:32819971
- KRE28: null, haploid, systematic mutation set PMID:32819971
- KRE29 (Smc5-Smc6 complex subunit KRE29): null, haploid, systematic mutation set PMID:32819971
- KRE33: null, haploid, systematic mutation set PMID:32819971
- KRE5: null, haploid, systematic mutation set PMID:32819971; null, haploid, classical genetics PMID:27548283
- KRE6: null, haploid, systematic mutation set PMID:32819971
- KRE9: null, haploid, systematic mutation set PMID:32819971
- KRI1: null, haploid, systematic mutation set PMID:32819971
- KRR1 (ribosome biosynthesis protein KRR1): null, haploid, systematic mutation set PMID:32819971
- KRS1: null, haploid, systematic mutation set PMID:32819971
- KTR2: null, haploid, systematic mutation set PMID:32819971
- LAS1: null, haploid, systematic mutation set PMID:32819971
- LCB1: null, haploid, systematic mutation set PMID:32819971
- LCB2: null, haploid, systematic mutation set PMID:32819971
- LCD1: null, haploid, systematic mutation set PMID:32819971
- LEA1: null, haploid, systematic mutation set PMID:32819971
- LHS1: null, haploid, systematic mutation set PMID:32819971
- LIP1: null, haploid, systematic mutation set PMID:32819971
- LOA1: null, haploid, systematic mutation set PMID:32819971
- LRS4: null, haploid, systematic mutation set PMID:32819971
- LSG1: null, haploid, systematic mutation set PMID:32819971
- LSM1: null, haploid, systematic mutation set PMID:32819971
- LSM4 (U6 snRNA complex subunit LSM4): null, haploid, systematic mutation set PMID:32819971
- LSM5: null, haploid, systematic mutation set PMID:32819971
- LST8: null, haploid, systematic mutation set PMID:32819971
- LTE1: null, haploid, systematic mutation set PMID:32819971
- LTO1: null, haploid, systematic mutation set PMID:32819971
- LYS9 (saccharopine dehydrogenase (NADP+, L-glutamate-forming)): null, haploid, systematic mutation set PMID:32819971
- MAF1 (RNA polymerase III-inhibiting protein MAF1): null, haploid, systematic mutation set PMID:32819971
- MAK11: null, haploid, systematic mutation set PMID:32819971
- MAK31: null, haploid, systematic mutation set PMID:32819971
- MAK5: null, haploid, systematic mutation set PMID:32819971
- MAP1: null, haploid, systematic mutation set PMID:32819971
- MAS1: null, haploid, systematic mutation set PMID:32819971
- MAS2: null, haploid, systematic mutation set PMID:32819971
- MATalpha1: null, haploid, systematic mutation set PMID:32819971
- MBA1: null, haploid, systematic mutation set PMID:32819971
- MCD1: null, haploid, systematic mutation set PMID:32819971
- MCD4: null, haploid, systematic mutation set PMID:32819971
- MCM10: null, haploid, systematic mutation set PMID:32819971
- MCM2: null, haploid, systematic mutation set PMID:32819971
- MCM22: null, haploid, systematic mutation set PMID:32819971
- MCM3: null, haploid, systematic mutation set PMID:32819971
- MCM6: null, haploid, systematic mutation set PMID:32819971
- MCO6: null, haploid, systematic mutation set PMID:32819971
- MDM35: null, haploid, systematic mutation set PMID:32819971
- MDN1: null, haploid, systematic mutation set PMID:32819971
- MEC1 (protein kinase MEC1): null, haploid, systematic mutation set PMID:32819971
- MED18: null, haploid, systematic mutation set PMID:32819971
- MED21: null, haploid, systematic mutation set PMID:32819971
- MED7: null, haploid, systematic mutation set PMID:32819971
- MED8 (RNA polymerase II mediator complex subunit MED8): null, haploid, systematic mutation set PMID:32819971
- MEI5: null, haploid, systematic mutation set PMID:32819971
- MES1: null, haploid, systematic mutation set PMID:32819971
- MET18 (Met18p): null, haploid, systematic mutation set PMID:32819971
- MET30: null, haploid, systematic mutation set PMID:32819971
- MET7: null, haploid, systematic mutation set PMID:32819971
- MEX67: null, haploid, systematic mutation set PMID:32819971
- MFA2: null, haploid, systematic mutation set PMID:32819971
- MGE1: null, haploid, systematic mutation set PMID:32819971
- MIA40: null, haploid, systematic mutation set PMID:32819971
- MIC19: null, haploid, systematic mutation set PMID:32819971
- MID1: null, haploid, systematic mutation set PMID:32819971
- MIF2: null, haploid, systematic mutation set PMID:32819971
- MLC1: null, haploid, systematic mutation set PMID:32819971
- MND1: null, haploid, systematic mutation set PMID:32819971
- MNN9: null, haploid, systematic mutation set PMID:32819971
- MOB1: null, haploid, systematic mutation set PMID:32819971
- MOB2: null, haploid, systematic mutation set PMID:32819971
- MOD5: null, haploid, systematic mutation set PMID:32819971
- MOG1: null, haploid, systematic mutation set PMID:32819971
- MOT1: null, haploid, systematic mutation set PMID:32819971
- MPE1: null, haploid, systematic mutation set PMID:32819971
- MPP10: null, haploid, systematic mutation set PMID:32819971
- MPS1: null, haploid, systematic mutation set PMID:32819971
- MPS2: null, haploid, systematic mutation set PMID:32819971
- MRD1: null, haploid, systematic mutation set PMID:32819971
- MRPL33: null, haploid, systematic mutation set PMID:32819971
- MRPL38: null, haploid, systematic mutation set PMID:32819971
- MRPL39: null, haploid, systematic mutation set PMID:32819971
- MRPS12: null, haploid, systematic mutation set PMID:32819971
- MRPS9: null, haploid, systematic mutation set PMID:32819971
- MRS6: null, haploid, systematic mutation set PMID:32819971
- MSL1: null, haploid, systematic mutation set PMID:32819971
- MSL5: null, haploid, systematic mutation set PMID:32819971
- MSS4: null, haploid, systematic mutation set PMID:32819971
- MT-II: null, haploid, systematic mutation set PMID:32819971
- MT-IIB: null, haploid, systematic mutation set PMID:32819971
- MTLalpha2: null, haploid, systematic mutation set PMID:32819971
- MTR10: null, haploid, systematic mutation set PMID:32819971
- MTR2: null, haploid, systematic mutation set PMID:32819971
- MTR3: null, haploid, systematic mutation set PMID:32819971
- MTR4 (ATP-dependent RNA helicase MTR4): null, haploid, systematic mutation set PMID:32819971
- MTW1: null, haploid, systematic mutation set PMID:32819971
- MUD2: null, haploid, systematic mutation set PMID:32819971
- MVD1 (diphosphomevalonate decarboxylase MVD1): null, haploid, systematic mutation set PMID:32819971
- MYO2: null, haploid, systematic mutation set PMID:32819971
- NAB2: null, haploid, systematic mutation set PMID:32819971
- NAB3: null, haploid, systematic mutation set PMID:32819971
- NAF1: null, haploid, systematic mutation set PMID:32819971
- NAN1: null, haploid, systematic mutation set PMID:32819971
- NAR1 (iron-sulfur cluster assembly protein NAR1): null, haploid, systematic mutation set PMID:32819971
- NBP35: null, haploid, systematic mutation set PMID:32819971
- NCB2: null, haploid, systematic mutation set PMID:32819971
- NCE4: null, haploid, systematic mutation set PMID:32819971
- NCP1: null, haploid, systematic mutation set PMID:32819971
- NCS6: null, haploid, systematic mutation set PMID:32819971
- NDC1: null, haploid, systematic mutation set PMID:32819971
- NDC10: null, haploid, systematic mutation set PMID:32819971
- NDC80: null, haploid, systematic mutation set PMID:32819971
- NDD1: null, haploid, systematic mutation set PMID:32819971
- NEO1: null, haploid, systematic mutation set PMID:32819971
- NHP2: null, haploid, systematic mutation set PMID:32819971
- NHP6A: null, haploid, systematic mutation set PMID:32819971
- NIP1: null, haploid, systematic mutation set PMID:32819971
- NIP7: null, haploid, systematic mutation set PMID:32819971
- NMD3: null, haploid, systematic mutation set PMID:32819971
- NMT1: null, haploid, systematic mutation set PMID:32819971
- NNF1: null, haploid, systematic mutation set PMID:32819971
- NOC2: null, haploid, systematic mutation set PMID:32819971
- NOC3 (Noc3p): null, haploid, systematic mutation set PMID:32819971
- NOC4: null, haploid, systematic mutation set PMID:32819971
- NOG1: null, haploid, systematic mutation set PMID:32819971
- NOG2: null, haploid, systematic mutation set PMID:32819971
- NOP1: null, haploid, systematic mutation set PMID:32819971
- NOP10: null, haploid, systematic mutation set PMID:32819971
- NOP14: null, haploid, systematic mutation set PMID:32819971
- NOP15: null, haploid, systematic mutation set PMID:32819971
- NOP19 (Nop19p): null, haploid, systematic mutation set PMID:32819971
- NOP2: null, haploid, systematic mutation set PMID:32819971
- NOP4: null, haploid, systematic mutation set PMID:32819971
- NOP5: null, haploid, systematic mutation set PMID:32819971
- NOP53 (Nop53p): null, haploid, systematic mutation set PMID:32819971
- NOP7: null, haploid, systematic mutation set PMID:32819971
- NOP8: null, haploid, systematic mutation set PMID:32819971
- NOP9: null, haploid, systematic mutation set PMID:32819971
- NPA3: null, haploid, systematic mutation set PMID:32819971
- NPL4: null, haploid, systematic mutation set PMID:32819971
- NPT1: null, haploid, systematic mutation set PMID:32819971
- NRD1 (Nrd1 complex RNA-binding subunit): null, haploid, systematic mutation set PMID:32819971
- NRG1: null, haploid, systematic mutation set PMID:32819971
- NSA1: null, haploid, systematic mutation set PMID:32819971
- NSA2: null, haploid, systematic mutation set PMID:32819971
- NSE3: null, haploid, systematic mutation set PMID:32819971
- NSE4: null, haploid, systematic mutation set PMID:32819971
- NSE5: null, haploid, systematic mutation set PMID:32819971
- NSL1: null, haploid, systematic mutation set PMID:32819971
- NSP1: null, haploid, systematic mutation set PMID:32819971
- NTF2: null, haploid, systematic mutation set PMID:32819971
- NUF2: null, haploid, systematic mutation set PMID:32819971
- NUG1: null, haploid, systematic mutation set PMID:32819971
- NUP133: null, haploid, systematic mutation set PMID:32819971
- NUP145: null, haploid, systematic mutation set PMID:32819971
- NUP188: null, haploid, systematic mutation set PMID:32819971
- NUP192: null, haploid, systematic mutation set PMID:32819971
- NUP49: null, haploid, systematic mutation set PMID:32819971
- NUP57: null, haploid, systematic mutation set PMID:32819971
- NUP82: null, haploid, systematic mutation set PMID:32819971
- NUP84: null, haploid, systematic mutation set PMID:32819971
- NUP85: null, haploid, systematic mutation set PMID:32819971
- OCH1: null, haploid, systematic mutation set PMID:32819971
- OKP1: null, haploid, systematic mutation set PMID:32819971
- OLE1: null, haploid, systematic mutation set PMID:32819971
- OPI1: null, haploid, systematic mutation set PMID:32819971; null, haploid, classical genetics, chromosomal gene disruption only occured in the presence of a counter-selectable episomally-expresse PMID:19875437; null, haploid, classical genetics, essentiality tested in two independent strain backgrounds (BG14 and ATCC 2001/CBS138) PMID:19875437
- ORC1 (origin recognition complex subunit 1): null, haploid, systematic mutation set PMID:32819971
- ORC2: null, haploid, systematic mutation set PMID:32819971
- ORC3: null, haploid, systematic mutation set PMID:32819971
- ORC4: null, haploid, systematic mutation set PMID:32819971
- ORC5: null, haploid, systematic mutation set PMID:32819971
- ORC6: null, haploid, systematic mutation set PMID:32819971
- OST1: null, haploid, systematic mutation set PMID:32819971
- OST2: null, haploid, systematic mutation set PMID:32819971
- OST4: null, haploid, systematic mutation set PMID:32819971
- PAB1: null, haploid, systematic mutation set PMID:32819971
- PAM16: null, haploid, systematic mutation set PMID:32819971
- PAM18: null, haploid, systematic mutation set PMID:32819971
- PAN1: null, haploid, classical genetics PMID:21832071
- PAP1 (polynucleotide adenylyltransferase PAP1): null, haploid, systematic mutation set PMID:32819971
- PBN1: null, haploid, systematic mutation set PMID:32819971
- PBR1: null, haploid, systematic mutation set PMID:32819971
- PCF11: null, haploid, systematic mutation set PMID:32819971
- PDI1: null, haploid, systematic mutation set PMID:32819971
- PDS1: null, haploid, systematic mutation set PMID:32819971
- PDS5: null, haploid, systematic mutation set PMID:32819971
- PDX3: null, haploid, systematic mutation set PMID:32819971
- PEF1: null, haploid, systematic mutation set PMID:32819971
- PFS1: null, haploid, systematic mutation set PMID:32819971
- PFS2: null, haploid, systematic mutation set PMID:32819971
- PFY1: repressible, haploid, classical genetics, strain fails to grow with doxycycline in the medium PMID:20148388; null, haploid, systematic mutation set PMID:32819971
- PGA1: null, haploid, systematic mutation set PMID:32819971
- PGA3: null, haploid, systematic mutation set PMID:32819971
- PGD1: null, haploid, systematic mutation set PMID:32819971
- PGI1: null, haploid, systematic mutation set PMID:32819971
- PGK1: null, haploid, systematic mutation set PMID:32819971
- PHA2: null, haploid, systematic mutation set PMID:32819971
- PHO85: null, haploid, systematic mutation set PMID:32819971
- PHS1: null, haploid, systematic mutation set PMID:32819971
- PIB2: null, haploid, systematic mutation set PMID:32819971
- PIK1: null, haploid, systematic mutation set PMID:32819971
- PIS1: null, haploid, systematic mutation set PMID:32819971
- PKC1: null, haploid, systematic mutation set PMID:32819971
- PLC1: null, haploid, systematic mutation set PMID:32819971
- PMA1: null, haploid, systematic mutation set PMID:32819971
- PMI40: null, haploid, systematic mutation set PMID:32819971
- PMP1: null, haploid, systematic mutation set PMID:32819971
- PMP2: null, haploid, systematic mutation set PMID:32819971
- PNO1: null, haploid, systematic mutation set PMID:32819971
- POB3: null, haploid, systematic mutation set PMID:32819971
- POL1: null, haploid, systematic mutation set PMID:32819971
- POL12: null, haploid, systematic mutation set PMID:32819971
- POL2: null, haploid, systematic mutation set PMID:32819971
- POL3: null, haploid, systematic mutation set PMID:32819971
- POL30: null, haploid, systematic mutation set PMID:32819971
- POL5: null, haploid, systematic mutation set PMID:32819971
- POP1 (ribonuclease P/MRP protein subunit POP1): null, haploid, systematic mutation set PMID:32819971
- POP3: null, haploid, systematic mutation set PMID:32819971
- POP4: null, haploid, systematic mutation set PMID:32819971
- POP5: null, haploid, systematic mutation set PMID:32819971
- POP7: null, haploid, systematic mutation set PMID:32819971
- PPH21 (serine/threonine-protein phosphatase): null, haploid, systematic mutation set PMID:32819971
- PRE1: null, haploid, systematic mutation set PMID:32819971
- PRE10 (proteasome core particle subunit alpha 7): null, haploid, systematic mutation set PMID:32819971
- PRE2: null, haploid, systematic mutation set PMID:32819971
- PRE3 (proteasome core particle subunit beta 1): null, haploid, systematic mutation set PMID:32819971
- PRE4: null, haploid, systematic mutation set PMID:32819971
- PRE5: null, haploid, systematic mutation set PMID:32819971
- PRE6: null, haploid, systematic mutation set PMID:32819971
- PRE7: null, haploid, systematic mutation set PMID:32819971
- PRE8: null, haploid, systematic mutation set PMID:32819971
- PRI1: null, haploid, systematic mutation set PMID:32819971
- PRI2: null, haploid, systematic mutation set PMID:32819971
- PRM3: null, haploid, systematic mutation set PMID:32819971
- PRO1: null, haploid, systematic mutation set PMID:32819971
- PRO2: null, haploid, systematic mutation set PMID:32819971
- PRO3: null, haploid, systematic mutation set PMID:32819971
- PRP11: null, haploid, systematic mutation set PMID:32819971
- PRP16: null, haploid, systematic mutation set PMID:32819971
- PRP18: null, haploid, systematic mutation set PMID:32819971
- PRP19: null, haploid, systematic mutation set PMID:32819971
- PRP2: null, haploid, systematic mutation set PMID:32819971
- PRP21: null, haploid, systematic mutation set PMID:32819971
- PRP22: null, haploid, systematic mutation set PMID:32819971
- PRP24: null, haploid, systematic mutation set PMID:32819971
- PRP3: null, haploid, systematic mutation set PMID:32819971
- PRP31: null, haploid, systematic mutation set PMID:32819971
- PRP38: null, haploid, systematic mutation set PMID:32819971
- PRP39: null, haploid, systematic mutation set PMID:32819971
- PRP4: null, haploid, systematic mutation set PMID:32819971
- PRP40: null, haploid, systematic mutation set PMID:32819971
- PRP42: null, haploid, systematic mutation set PMID:32819971
- PRP43: null, haploid, systematic mutation set PMID:32819971
- PRP46: null, haploid, systematic mutation set PMID:32819971
- PRP5: null, haploid, systematic mutation set PMID:32819971
- PRP6: null, haploid, systematic mutation set PMID:32819971
- PRP8: null, haploid, systematic mutation set PMID:32819971
- PRP9 (SF3a splicing factor complex subunit PRP9): null, haploid, systematic mutation set PMID:32819971
- PRS1: null, haploid, systematic mutation set PMID:32819971
- PRS3: null, haploid, systematic mutation set PMID:32819971
- PRT1: null, haploid, systematic mutation set PMID:32819971
- PSD1: null, haploid, systematic mutation set PMID:32819971
- PSE1: null, haploid, systematic mutation set PMID:32819971
- PSF1: null, haploid, systematic mutation set PMID:32819971
- PSF2 (DNA replication protein PSF2): null, haploid, systematic mutation set PMID:32819971
- PSF3: null, haploid, systematic mutation set PMID:32819971
- PTA1 (RNA-processing protein PTA1): null, haploid, systematic mutation set PMID:32819971
- PTI1: null, haploid, systematic mutation set PMID:32819971
- PUP1: null, haploid, systematic mutation set PMID:32819971
- PUP2: null, haploid, systematic mutation set PMID:32819971
- PUP3: null, haploid, systematic mutation set PMID:32819971
- PUS1: null, haploid, systematic mutation set PMID:32819971
- PWP1: null, haploid, systematic mutation set PMID:32819971
- PWP2: null, haploid, systematic mutation set PMID:32819971
- PWP3 (PWP3): null, haploid, systematic mutation set PMID:32819971
- PWP4: null, haploid, systematic mutation set PMID:32819971
- PYK1: null, haploid, systematic mutation set PMID:32819971
- PZF1: null, haploid, systematic mutation set PMID:32819971
- QNS1: null, haploid, systematic mutation set PMID:32819971
- RAD27 (multifunctional nuclease RAD27): null, haploid, systematic mutation set PMID:32819971
- RAD3: null, haploid, systematic mutation set PMID:32819971
- RAD53: null, haploid, systematic mutation set PMID:32819971
- RAM2 (bifunctional protein farnesyltransferase/protein geranylgeranyltransferase): null, haploid, systematic mutation set PMID:32819971
- RAP1: null, haploid, systematic mutation set PMID:32819971
- RAT1: null, haploid, systematic mutation set PMID:32819971
- RBA50: null, haploid, systematic mutation set PMID:32819971
- RCE1: null, haploid, systematic mutation set PMID:32819971
- RCL1: null, haploid, systematic mutation set PMID:32819971
- RED1: null, haploid, systematic mutation set PMID:32819971
- REF2: null, haploid, systematic mutation set PMID:32819971
- REG1: null, haploid, systematic mutation set PMID:32819971
- RER2 (ditrans,polycis-polyprenyl diphosphate synthase): null, haploid, systematic mutation set PMID:32819971
- RET1: null, haploid, systematic mutation set PMID:32819971
- RET3: null, haploid, systematic mutation set PMID:32819971
- RFA1: null, haploid, systematic mutation set PMID:32819971
- RFA2: null, haploid, systematic mutation set PMID:32819971
- RFA3: null, haploid, systematic mutation set PMID:32819971
- RFC1 (replication factor C subunit 1): null, haploid, systematic mutation set PMID:32819971
- RFC2: null, haploid, systematic mutation set PMID:32819971
- RFC3: null, haploid, systematic mutation set PMID:32819971
- RFC4: null, haploid, systematic mutation set PMID:32819971
- RFC5 (replication factor C subunit 5): null, haploid, systematic mutation set PMID:32819971
- RFT1: null, haploid, systematic mutation set PMID:32819971
- RGD1: null, haploid, systematic mutation set PMID:32819971
- RGP1: null, haploid, systematic mutation set PMID:32819971
- RGR1: null, haploid, systematic mutation set PMID:32819971
- RHO1: null, haploid, systematic mutation set PMID:32819971
- RHO3: null, haploid, systematic mutation set PMID:32819971
- RIA1: null, haploid, systematic mutation set PMID:32819971
- RIB1: null, haploid, systematic mutation set PMID:32819971; null, haploid, classical genetics, on media lacking riboflavin PMID:39404356
- RIB2: null, haploid, classical genetics, on media lacking riboflavin PMID:39404356
- RIB3: null, haploid, classical genetics, on media lacking riboflavin PMID:39404356; null, haploid, systematic mutation set PMID:32819971
- RIB4: null, haploid, classical genetics, on media lacking riboflavin PMID:39404356; null, haploid, systematic mutation set PMID:32819971
- RIB5 (riboflavin synthase): null, haploid, classical genetics, on media lacking riboflavin PMID:39404356; null, haploid, systematic mutation set PMID:32819971
- RIB7: null, haploid, systematic mutation set PMID:32819971; null, haploid, classical genetics, on media lacking riboflavin PMID:39404356
- RIC1: null, haploid, systematic mutation set PMID:32819971
- RIM2: null, haploid, systematic mutation set PMID:32819971
- RIO1: null, haploid, systematic mutation set PMID:32819971
- RIO2: null, haploid, systematic mutation set PMID:32819971
- RIX1: null, haploid, systematic mutation set PMID:32819971
- RIX7: null, haploid, systematic mutation set PMID:32819971
- RKI1: null, haploid, systematic mutation set PMID:32819971
- RLI1: null, haploid, systematic mutation set PMID:32819971
- RLP24 (ATPase-activating ribosome biosynthesis protein): null, haploid, systematic mutation set PMID:32819971
- RMP1: null, haploid, systematic mutation set PMID:32819971
- RNA1: null, haploid, systematic mutation set PMID:32819971
- RNA14: null, haploid, systematic mutation set PMID:32819971
- RNA15: null, haploid, systematic mutation set PMID:32819971
- RNH202: null, haploid, systematic mutation set PMID:32819971
- RNR1: null, haploid, systematic mutation set PMID:32819971
- RNR2: null, haploid, systematic mutation set PMID:32819971
- RNR4: null, haploid, systematic mutation set PMID:32819971
- ROK1: null, haploid, systematic mutation set PMID:32819971
- ROM2: null, haploid, classical genetics PMID:25604069; null, haploid, systematic mutation set PMID:32819971
- ROT1: null, haploid, systematic mutation set PMID:32819971
- RPA12 (DNA-directed RNA polymerase I core subunit RPA12): null, haploid, systematic mutation set PMID:32819971
- RPA135: null, haploid, systematic mutation set PMID:32819971
- RPA190: null, haploid, systematic mutation set PMID:32819971
- RPA43: null, haploid, systematic mutation set PMID:32819971
- RPA49: null, haploid, systematic mutation set PMID:32819971
- RPB1: null, haploid, systematic mutation set PMID:32819971
- RPB10: null, haploid, systematic mutation set PMID:32819971
- RPB11: null, haploid, systematic mutation set PMID:32819971
- RPB2: null, haploid, systematic mutation set PMID:32819971
- RPB3: null, haploid, systematic mutation set PMID:32819971
- RPB4: null, haploid, systematic mutation set PMID:32819971
- RPB5: null, haploid, systematic mutation set PMID:32819971
- RPB7 (DNA-directed RNA polymerase II subunit RPB7): null, haploid, systematic mutation set PMID:32819971
- RPB8: null, haploid, systematic mutation set PMID:32819971
- RPC10: null, haploid, systematic mutation set PMID:32819971
- RPC11: null, haploid, systematic mutation set PMID:32819971
- RPC17: null, haploid, systematic mutation set PMID:32819971
- RPC19: null, haploid, systematic mutation set PMID:32819971
- RPC25: null, haploid, systematic mutation set PMID:32819971
- RPC31: null, haploid, systematic mutation set PMID:32819971
- RPC34 (DNA-directed RNA polymerase III subunit C34): null, haploid, systematic mutation set PMID:32819971
- RPC37: null, haploid, systematic mutation set PMID:32819971
- RPC40: null, haploid, systematic mutation set PMID:32819971
- RPC53: null, haploid, systematic mutation set PMID:32819971
- RPC82: null, haploid, systematic mutation set PMID:32819971
- RPE1: null, haploid, systematic mutation set PMID:32819971
- RPF1: null, haploid, systematic mutation set PMID:32819971
- RPF2: null, haploid, systematic mutation set PMID:32819971
- RPG1: null, haploid, systematic mutation set PMID:32819971
- RPL10: null, haploid, systematic mutation set PMID:32819971
- RPL10A: null, haploid, systematic mutation set PMID:32819971
- RPL11A: null, haploid, systematic mutation set PMID:32819971
- RPL12B: null, haploid, systematic mutation set PMID:32819971
- RPL13: null, haploid, systematic mutation set PMID:32819971
- RPL14A: null, haploid, systematic mutation set PMID:32819971
- RPL15A: null, haploid, systematic mutation set PMID:32819971
- RPL16A: null, haploid, systematic mutation set PMID:32819971
- RPL17B: null, haploid, systematic mutation set PMID:32819971
- RPL19A: null, haploid, systematic mutation set PMID:32819971
- RPL20A: null, haploid, systematic mutation set PMID:32819971
- RPL21A: null, haploid, systematic mutation set PMID:32819971
- RPL22A: null, haploid, systematic mutation set PMID:32819971
- RPL23A: null, haploid, systematic mutation set PMID:32819971
- RPL25: null, haploid, systematic mutation set PMID:32819971
- RPL27A: null, haploid, systematic mutation set PMID:32819971
- RPL28: null, haploid, systematic mutation set PMID:32819971
- RPL2B: null, haploid, systematic mutation set PMID:32819971
- RPL3: null, haploid, systematic mutation set PMID:32819971
- RPL30 (60S ribosomal protein eL30): null, haploid, systematic mutation set PMID:32819971
- RPL31A: null, haploid, systematic mutation set PMID:32819971
- RPL32: null, haploid, systematic mutation set PMID:32819971
- RPL33A: null, haploid, systematic mutation set PMID:32819971
- RPL34B: null, haploid, systematic mutation set PMID:32819971
- RPL37B: null, haploid, systematic mutation set PMID:32819971

Identifier: APO:0000112
Parent terms: is a essentiality
